GO term: enzyme binding
Species: Escherichia coli K-12
Database: Gene Ontology annotations
Description: Binding to an enzyme, a protein with catalytic activity.
Identifier: GO:0019899
Parent terms: is a protein binding
Child terms with annotated genes: protease binding (1); DEAD/H-box RNA helicase binding (1); kinase binding (2); DNA topoisomerase binding (1); ATPase binding (2); RNA polymerase binding (16); deaminase binding (1)
Aspect: molecular function
Evidence codes: IDA direct assay; IEA electronic annotation; IMP mutant phenotype; IPI physical interaction

Genes annotated directly (11):
- kefC (K(+) : H(+) antiporter KefC): enables, IMP PMID:11053405; IEA
- recX (RecA inhibitor RecX): enables, IPI with recA PMID:12427742
- dinI (DNA damage-inducible protein I): enables, IPI with recA PMID:11230150
- rraB (ribonuclease E inhibitor protein B): enables, IPI with rne PMID:16771842; IEA
- lplT (lysophospholipid transporter): enables, IPI with aas PMID:39173951
- lpoB (outer membrane lipoprotein - activator of MrcB activity): enables, IPI with mrcB PMID:21183073; IPI with mrcB PMID:21183074; IPI with mrcB PMID:24821816; IPI with mrcB PMID:27709766
- ymdB (2'-O-acetyl-ADP-ribose deacetylase, regulator of RNase III activity): enables, IPI with rnc PMID:19141481
- rnc (RNase III): enables, IPI with ymdB PMID:19141481
- rraA (ribonuclease E inhibitor protein A): enables, IPI with rne PMID:13678585; IEA
- lpoA (outer membrane lipoprotein - activator of MrcA activity): enables, IDA PMID:21183073; IDA PMID:21183074
- prlF (antitoxin PrlF): enables, IDA PMID:17706670

Further genes annotated to more specific terms (24):
cheB, clpP, clpX, fecI, greA, greB, marA, mfd, mzrA, nusA, phoB, rapA, rfaH, rne, rnk, rob, rpoH, rpoS, rpoZ, rsd, soxS, sspB, tar, topAI
